Organism: Mus musculus (genes given as human orthologs)
Source: Harmonizome dataset Allen Brain Atlas Adult Mouse Brain Tissue Gene Expression Profiles
Set type: tissue
Association: gene-tissue associations by differential expression of gene across tissues
Measurement: gene expression by in situ hybridization

High expression (327):
CPLX3, PPY, OPLAH, STX3, ZNF800, WASF3, ALOXE3, DYDC1, ZNF467, GABRR2, RAMP1, OR6S1, CTNNB1, UBQLN2, PDE3A, C2CD4C, KBTBD4, ELMOD2, CXXC4, RPL27, DOCK11, TKTL2, LRIT1, ZNF616, FSIP1,
OR13J1, ZNF804B, SAMD11, NPNT, IGFALS, TBX22, KRT36, SLC12A5, MZT1, ASIC4, ELP4, CASP2, P2RX2, MYO1H, ADAMTS9, OR6N1, RCN3, CYP4A11, FCRL1, THBS1, PKHD1, KCND1, EGFLAM, SIRT1, SP1,
ATP7B, ZFPM2, CXorf66, AQP2, RUMY1, MLYCD, YES1, GALNT14, TIPE1, FSIP2, LOC102723903, PCED1B, ITGA8, STMND1, OR1S1, CLEC12B, GPR141, HAPSTR1, DDO, AXIN2, PRKAG3, NEK8, GABRR1, ABO, OR1L6,
OR4N5, IGSF3, PCDHA7, OTUB2, ID3, WDR73, OR5J2, MAB21L4, POFUT1, TCEAL7, PRSS27, BCLAF3, SLFN5, KCND3, TNFSF18, SIN3A, KRT71, ZNF566, DCPS, ZC4H2, SERPINA11, TXNDC8, HOATZ, RNF144A, DENND4C,
SPO11, LRRK1, C7, EQTN, TEX11, RFT1, SHBG, ATP5MC1, FBXL7, LOXL2, SEPTIN1, ZNF354B, CCL25, MRC1, LPXN, SOX14, SMC4, LYST, CCDC178, MINPP1, GPR179, ARHGAP29, OTX2, RNASE11, C17orf75,
CHCHD4, OR1B1, CHRNA3, CD3G, TYRP1, IRGC, KCNN4, UBE2M, MMP2, NDUFA1, MPL, CIDEA, KAT2B, DEPDC1, H2AC15, TLCD2, CNNM1, ZNF558, FAM162B, MSR1, KRTAP15-1, FAM151B, EYA1, TMEM238, ZFP41,
PAM, HP, SLC61A1, ITGA7, RAD23B, CIITA, CA5B, HSPBAP1, MYOCD, INPP5D, SERPIND1, TNFRSF14, OR3A3, INTS12, GML, STPG4, GTF3A, KHDRBS2, TMEM132C, NUDT16L1, ANGPT4, ADNP, ATXN3, NAP1L3, MEGF6,
NEU3, CHLSN, WWTR1, NFKB2, SLC5A12, DCLK1, LIMS2, ADAP2, LYPD6, MEIS3, SACK1G, ADAM28, CHRNA9, CASP8, DPY19L2, GPR161, SPECC1L, MARCHF4, HNRNPU, TRIM10, SLC27A3, RAB33A, EPHA10, KCNU1, NHERF4,
BHLHE40, MS4A3, CIB1, SOX15, NR2C2, CDH24, CDHR1, PIM3, CDCA3, PATL2, NYX, ZNF780B, KLHL28, KRT6B, CLEC4G, ZNF462, FLVCR1, MAN2C1, CDKN2AIP, CCNL1, CPSF6, TLN2, SORCS1, FOXF2, RDM1,
C19orf18, MAPK8IP3, LCT, ABCC4, CRYBB3, MEI1, CCDC71L, MFSD1, DNAJC4, PLAC8L1, CLPP, PIK3CB, SLC16A7, KIRREL1, PITX1, ZNF778, BCAR3, KDM4D, KMT2E, MAMDC2, HLA-A, MAP2K7, UGT2B7, FAT4, EDEM2,
ADGRF4, OR9A2, C11orf68, MYOC, PLA2G4B, TRIM6-TRIM34, CFLAR, C14orf119, SLC7A11, KAT14, HOXD4, POLR3B, SRD5A1, YIPF7, PTX4, COL4A5, MIER3, CABCOCO1, SPTBN4, KLF2, ACER3, SMARCA4, MIB2, SRSF11, TIPRL,
DUSP22, BRICD5, CLCN7, SLC16A12, SYS1, PREX2, OR11A1, FUT9, GRM6, AMPD1, SLFN12L, MSS51, COP1, SOCS3, NADK, CD68, MDGA2, RHBDL3, MORN2, ID1, SLC10A5, ACVRL1, IL40, FZD6, CPEB2,
GFER, RIPK1, LRCOL1, NUDT19, TMEM247, TEX55, MPP7, PHLDB2, PPP2R3A, GPAM, RFX4, KRTCAP3, TRIM31, KIAA0232, SMC2, ITGAD, LY86, LSR, DNAJC5B, CYP7B1, NUBP2, TMEM65, RFX6, COL25A1, NXN,
HNRNPH1, OXGR1

Low expression (583):
CHST9, WNT4, CLDN8, UPP2, AURKB, SLC2A10, MRPS12, OS9, TBXAS1, ZBTB48, OMA1, CWC25, PLET1, CLPTM1L, L2HGDH, LAD1, NFE2L2, YAP1, ERICH6, TMA16, CYTIP, GRIN3B, METTL6, ZNF654, CIAO2A,
B3GNT8, APOM, CD8B, NUP43, WNT3, SYT4, SNRNP27, ACADS, DNAJC16, PLIN1, RNF128, USP16, XRCC6, CCDC146, GPR84, GNAZ, PELI3, COL4A2, FOXD3, TP53INP1, NAA16, FRZB, FASTKD4, CDC42BPG, CASK,
C1QTNF6, TRMT6, GNPNAT1, SMG5, RDH12, ABCD4, PRKCZ, BACE2, CAMSAP1, EFCAB7, PAICS, NHLH1, SLCO1A2, APOL6, USP48, ZFAND5, SPRYD4, MARVELD2, MRPL52, ASCC2, C1orf116, THRA, ELF2, SERPINB13, MPEG1,
DSC2, IL1A, CDH16, CRHR2, C3orf38, CHCHD5, SYT6, LCMT1, P2RX3, FOXI1, HDC, RWDD2B, KGD4, C19orf47, CD3E, NMB, CCDC137, CGRRF1, SEMA5B, LAT, MGAT4A, IFT52, PFKFB2, OSGIN1, NCSTN,
F2, WNT7A, ASCC3, BFAR, CDC34, MVD, PLBD1, ACTN4, APH1A, RABL2A, EPS15L1, MAPRE1, MLF1, TTC12, GPR65, NAPEPLD, LRRIQ4, FBXO8, GALNT11, NBR1, ENOX2, C14orf180, COPB2, IPO13, RPS13,
COL4A4, ELOC, ZKSCAN8, ARHGAP5, MCRS1, GHRHR, LINS1, DHCR7, ATG4A, GINS4, WBP4, SAA1, GNRH1, FGF20, MKRN1, PHOSPHO2, ABRACL, FOXB1, DNAJA4, WDHD1, CNR2, GCC2, TIMM50, MRPL46, PABPC4,
WEE2, CDCA7, TFF3, RALA, TDRD6, THOP1, LOC102723545, BAG2, AGPAT3, BID, ENO4, NUF2, VPS72, CDA, ZNF691, MARCO, PAX8, WNT11, SLC4A8, DNAH10, MICAL2, GDPD3, LARP1, SNX8, PRELID3B,
KLHL25, HLCS, GBX2, RPS6KB1, POLR3C, FAM162A, LCK, ZHX3, PHOX2B, LTO1, GASK1A, GOLGA4, RCSD1, VKORC1L1, XIRP1, SLC13A1, FAM149B1, ABHD2, ALK, NEGR1, LDLRAP1, INTS2, MRPS28, ABCB11, SLC5A2,
GDAP2, E4F1, BNIP1, GTF2H4, SAMD4B, OLFML2B, CFAP68, RUNX1, RYR3, UBE2G2, WDSUB1, MAPKAP1, MMP3, EARS2, GPR35, IL17F, ALDH1L2, TTLL3, PRR15L, MID1, OXT, CCRL2, TSPAN4, COMTD1, CNOT1,
TRIM25, TSHR, DYNLT4, ABHD5, IRF6, PAOX, CLIC5, PTPRM, FBLN7, MRPL32, NLE1, TMEM87A, SF3A1, GNPDA1, GLB1L2, HAUS8, ZFP42, CHEK1, POC5, ALKBH1, AQP9, DUT, ODF2L, CCDC181, TIMM17A,
DNAJB4, G6PC1, DCAF10, ITGB1BP1, SLC26A8, DDX19B, NHLRC3, AKTIP, CLOCK, GJB5, MSLN, TRIM27, TRMT5, FGD3, GSDMA, STEAP4, MYO5B, RETREG1, LHX4, FOXM1, MYOZ1, HIP1, MBD3L1, NGFR, VIL1,
RNF139, SLAMF7, RCCD1, KRT23, TCAIM, ZNF551, ERCC4, MFNG, JMJD8, GBA1, NOP10, GGT1, YEATS2, C1QTNF7, SYTL3, CREB1, CALN1, PRKCA, NDFIP2, HINFP, E2F4, VPS54, RFTN2, SMIM20, HS3ST1,
KTI12, RNF224, GCNT1, NDUFAF1, TTLL12, DHRS7, ISG20L2, WDR41, DCAF5, EIF2B4, RAMP3, POLD2, CST5, SBNO1, HMG20B, NEK2, VASH2, CDC42EP5, FBXO6, CCND2, RPP14, TFPI2, YTHDF2, ITGA3, FAM47A,
SLC41A3, MEF2B, TSR3, FAM178B, NELFE, NSD1, PTPRT, LIG1, IKZF3, TMEM39B, CDH3, COX18, RPL7L1, AOX1, POPDC3, PEX14, NUDT21, TRIM6, NPAT, GIN1, MOB3A, HARS1, PDSS2, CMTM7, TGFBRAP1,
HHATL, STN1, BBOX1, PPP1R3A, ACOXL, SIGLEC1, UBIAD1, USO1, DPH7, DAP, AKAP8, MIA2, LIAS, SLC45A3, TAP2, CLDN14, PCDH17, MEP1A, SPRTN, HPGDS, SFRP2, FIMP1, KITLG, NUDT1, UBXN11,
NUCB2, CPLX4, OCRL, ADAMTS1, N4BP2L1, NPHP4, FAM53A, CRH, RAB3B, MYRF, CCDC83, STEAP1, PFDN1, ZC3H8, MCEE, KRTAP13-2, MCTP1, RPP21, PRC1, SPACA1, MIS18BP1, ABRA, EIF4A3, PDZK1IP1, DNAH2,
HOXC11, ODAPH, LMX1B, ALLC, NKAIN2, ENSA, RPN1, ARHGDIA, HEPACAM, DMBX1, TRIM71, EGF, LY6G5C, ATP6V0A1, ARMH3, CDC25A, ZDHHC13, CRB1, SMIM8, SOX11, RCOR1, LIPT1, POMGNT2, NARS2, AGA,
APPBP2, UGT2B10, EXOSC6, PCDHB14, CHAD, AURKC, NOL11, ZBED5, EZH2, PRKCI, ST6GALNAC4, BUB1B, ZNF362, DBH, CDRT4, SH3BP5L, ABCC9, REXO2, RAB39B, CEP68, FGF6, PPOX, DDAH2, ARF3, CPSF3,
PLA2G2C, TAS1R2, KCTD5, ADM, TFPT, LMO2, COMMD8, GTF2H2, TASP1, NIPSNAP3A, HCRT, NFKBIE, CNIH2, ZSCAN21, HES1, TIPIN, GPR45, CFAP77, CS, GLS, FSCN2, RBM39, AR, IL18BP, UNC119B,
TXNDC9, LRMDA, TXN, CLTB, FAHD1, PNPO, RMND1, DCAF17, FGL2, TRPV6, KPNA3, ENTPD5, HEXD, NTSR1, MRPL27, G3BP1, FRRS1, TPP2, TMEM205, CD274, ZCCHC9, VAT1, ZSCAN20, LGALS8, ZNF410,
UGT2B28, ISLR2, PMCH, CD79B, TECTA, PDGFA, SLC35A4, CXCL16, ZNF750, MYO1G, RRM2B, CTH, F5, INHBA, TERF1, FEM1A, LSM2, ZNF488, KDELR2, CUTC, EVI2B, CCDC182, C19orf25, UGT2B17, CHML,
TSHB, UBE2A, ABCC8, PEAK1, LOC81691, TBC1D14, IL17RB, SLC44A3, RIOX2, SENP8, CELA1, RNASEH2C, SEMA4A, SLC2A4, ABRAXAS2, NFIL3, GPATCH1, LYZL1, CLDN1, BCL2L13, PSTPIP2, DND1, YBEY, SRPX, CENPQ,
RAD54L, THOC3, DNASE1, CLEC1B, TEX261, PHF6, RCC1L, LDLRAD3, LAP3, LHFPL1, CDKN2D, FZD4, JKAMP, ARSI, RBBP6, SERP1, SLC36A4, RPS6KL1, DPM3, COPS8, FBRSL1, AAMDC, ABHD16A, AADAT, ADCK1,
PSMA8, ABHD3, TRPM1, SWI5, TM6SF1, HARS2, INHBB, EVA1C

Gene set: Superior colliculus, optic layer
